Organism: Canis lupus familiaris
Source: Gene Ontology annotations
Aspect: biological process
Evidence codes: IEA electronic annotation

Genes annotated directly (2):
- BMP4 (bone morphogenetic protein 4): involved in, IEA
- TGFB1 (transforming growth factor beta 1): involved in, IEA

GO term: positive regulation of primary miRNA processing
Any process that activates or increases the frequency, rate or extent of primary microRNA processing.
Identifier: GO:2000636
Synonyms: positive regulation of pri-miRNA processing; positive regulation of primary microRNA processing
Parent terms: is a positive regulation of miRNA processing; is a regulation of primary miRNA processing
Regulates: positively regulates primary miRNA processing
